Organism: Mus musculus
Source: Enrichr library Allen Brain Atlas
Set type: genes expressed above or below the brain average in a brain structure
Resource: http://www.brain-map.org/

Up-regulated or higher (301):
Aatf Abhd8 Acadvl Aco1 Acsl5 Actrt2 Acy1 Adhfe1 Ankrd23 Anks4b Hap1 Apoa1 Ar Arhgap27 Arhgap36 Arhgap4 Arl10 Armc10 Arvcf Asb15 Asb4 Atoh1 Atp13a5 Atxn2l Avp
AW554918 Awat1 Baiap3 Bex1 Blcap Bpifa1 Brwd1 Bub3 C16ORF54 C17ORF80 C17ORF98 C19ORF44 C20ORF194 Cadm1 Calcr Canx Casd1 Ccdc180 Ccdc82 Ccn4 Ccnj Cd200 Cd38 Cd8b1 Cd99l2
Cdc7 Cdkn2c Chst3 Chst7 Clcn1 Cnga4 Cnn2 Cntnap4 Commd8 Coq8b Crb1 Creb1 Crim1 Ctdsp1 Ctxn2 Cyp24a1 Ddx19b Ddx39b Derl2 Dicer1 Dlk1 Dnaja4 Dnajb4 Dnajc11 Dnajc17
Dntt Donson Dync2h1 E2f3 Ece2 Ecel1 Efna5 Eid2b Eno4 Epm2aip1 Erg Erp29 Erp44 Esr1 Esr2 Exoc3l2 Fam50a Fbxo10 Fhl1 Fkbp6 Frmd4a Frmpd2 Fscn2 Fstl5 Fxyd6
Gabrg1 Gabrg3 Gabrq Gad2 Gal Galns Rgs16 Gdpd2 Gem Get1 Glg1 Glra3 Gnas Gnb2 Gnl3l Gnpat Gpc3 Gpld1 Gpr101 Gprasp1 Gpx3 Greb1 Grik1 Grtp1 Gstz1
Gsx1 Gtf2h2 Ngb Hdac2 Hdac6 Heatr1 Hesx1 Hoxa3 Hpcal1 Hsd17b13 Hspa1l Ido1 Ift81 Igfbpl1 Ilkap Ing5 Ints8 Ipo9 Itih3 Jmjd8 Kcnk16 KIAA1024L Klhl36 Kprp Lbx1
Lfng Lhx9 LOC728392 Lztfl1 Maged1 Magel2 Mamstr Map3k11 Marchf7 Marcksl1 Mesd Mest Mmachc Mov10 Mtmr6 Mttp Muc15 Myd88 Mzf1 N4bp1 N4bp2 N4bp2l1 Ndn Nenf Nipal4
Nnat Npb Npr2 Nrsn1 Nts Nynrin Obscn Odad4 Or9a2 Otol1 Otp Oxt P2rx1 P2ry6 P3h3 Pacc1 Pak2 Pak3 Parp8 Pbx1 Pcbp4 Pcdh17 Pcdh18 Pcsk1n Pcyox1
Peg10 Pgr Pgrmc1 Pitpnm1 Plxnb2 Podxl2 Pou5f2 Ppp1r14c Prkcsh Pkd1 Prlr Prmt2 Psmb11 Ptpro Qpctl Rab9b Rabif Rbbp6 Rbm14 Rcn1 Rftn1 Rfxank Rhbg Rnf121 Rnpc3
Rorb Rpl14 Rpl19 Rpl23 Rpl3l Rpl8 Rpn1 Rps12 Rps19 Rps2 Rps7 Rrm1 Rwdd2a Rxfp3 S100pbp Scap Scg2 Scml4 Sdc2 Sdc4 Sell Sema4g Senp7 Sfxn1 Sgcg
Sgsm1 Sh3kbp1 Slc5a11 Sntb2 Snx33 Spcs2 Spef2 Spink1 Spint2 Srsf2 Ssbp4 Ssr1 Stard3nl Stk16 Surf4 Synpo2l Syt10 Tac2 Tcea2 Tex22 Tm4sf20 Tmem161b Tmem176a Tmem190 Tmem209
Tmem215 Tmem234 Tmem9 Tmpo Trappc5 Trh Tril Trpc5 Tshz2 Ttll4 Tubg2 Ulk3 Unc5d Usp11 Usp27x Utp15 Vax1 Wbp1 Wdr6 Wsb1 Yju2 Zcchc12 Zdbf2 Zfp57 Zmym3
ZNF383

Down-regulated or lower (300):
Abca1, Abca5, Abhd6, Acox2, Acox3, Acp3, Actl6a, Adamts17, Agtpbp1, Ahr, Amz1, Ankrd7, Aqp11, Arhgef2, Arl6ip4, Arsa, Asap1, Asb1, Asprv1, Atp8b3, Atpaf1, Blzf1, Braf, Btbd1, C11ORF87,
C15ORF59, C19ORF18, C1qtnf12, C1qtnf5, C2ORF69, C4ORF19, C5ORF28, C6ORF47, C8ORF82, C9ORF156, Cacng7, Capn1, Cby2, Ccdc43, Ccdc68, Ccdc7a, Ccdc88a, Ccdc93, CCT8L2, Cd164l2, Cd2, Cdca2, Celsr2, Cep43, Cep72,
Cfap57, Cftr, Cisd3, Ckm, Cndp2, Cnst, Coasy, Coro1b, Cps1, Crisp1, Cry1, Csgalnact2, Cyp2r1, Cytl1, Dab2, Dbp, Dcaf5, Dclk1, Dcp2, Ddhd2, Ddx21, Dexi, Dipk1a, Diras2, Dmgdh,
Dna2, Dnaaf10, Dnai1, Dph1, Dpp7, Ecsit, Eno1, Eny2, Epha8, Epn3, Esf1, Evx2, Exoc2, Eya1, Fbln5, Fbxw8, Fes, Fitm2, Fndc5, Fstl4, Fth1, Fut2, Gcdh, Gins3, Glrx5,
Gnb5, Gopc, Gpr135, Gpr152, Gpr155, Gtf2a1l, Gtf2e1, Hemk1, Higd1c, Cpd, Hoxb9, Hoxc5, Hoxd1, Hpgd, Hsd17b1, Idi1, Ifnb1, Ikzf5, Il12rb1, Il2ra, Il36g, Insr, Ints6l, Isca2, Bri3,
Jmjd4, Kansl1l, Kazald1, Kcna6, Kcnc3, Kcnj11, Kif20a, Kif6, Klhdc7a, Ldhc, Lig4, Lmnb1, Lmod2, Lsg1, Lysmd2, Bap1, Man2a1, Map1lc3a, Mbd1, Mcc, Mcm2, Mcts1, Mfap3l, Mfap4, Mkks,
Mlxip, Morn5, Mrpl55, Mrrf, Msl1, Mtch2, Mthfd1, Mthfd2l, Mtpap, Mybphl, Ncapd3, Ndufaf4, Ndufb3, Nfya, Nlrp6, Nox1, Noxo1, Nploc4, Ntng2, Nudt12, Nup155, Nxph1, Ofd1, Or4c3, Or51i1,
OR7A17, Oxgr1, Pacrg, Parg, pc, Pccb, Pcdhb11, Pde3a, Pde7a, Pdgfa, Pdzd8, Pfas, Pgp, Pklr, Plekho1, Plpp6, Poldip2, Polr3a, Porcn, Pou1f1, Ppp2r2a, Prkag1, Pkd2, Prrt3, Psmd9,
Pygo2, Rab3ip, Ranbp3, Rapgef5, Rassf6, Rbm44, Rdm1, Rel, Rhou, Rp1, Rpusd3, Rsl24d1, Rwdd1, Rxfp4, Sack1g, Sae1, Samm50, Sclt1, Scn1a, Scnn1b, Sec14l4, Septin7, Sftpa1, Sh3pxd2a, Shmt2,
Skp2, Slc25a37, Slc34a3, Slc36a1, Slc37a4, Slc7a2, Smad1, Smc2, Snap23, Snf8, Soat1, St3gal6, Stat5a, Stk39, Styk1, Sult2b1, Sun2, Svil, Syap1, Syce2, Tank, Tbl1xr1, Tbp, Tcf19, Tdrd9,
Tfec, Tfip11, Tgfbr3, Thap12, Them4, Timm8a1, Tk1, Tle6, Tlr3, Tmem177, Tmem184c, Tmem208, Tmem81, Tmem87a, Tnks2, Tob2, Tomm22, Tradd, Trak1, Treml2, Triap1, Trim33, Trim54, TRIM6-TRIM34, Triobp,
Trnp1, Tsen54, Tsnaxip1, Tstd1, Ttc21a, Ttc23, Ttc39b, Tusc1, Ube2g1, Unc50, Uros, Vma12, Wasf3, Wwp1, Yrdc, Zar1, Zbtb26, Zc3h4, Zfp277, Zfp322a, Zfp526, Zfp62, Zfp800, ZNF180, ZNF275

Gene list: medial part of MPO
